hyaluronan metabolic process
Homo sapiens, Harmonizome dataset GO Biological Process Annotations 2015

The chemical reactions and pathways involving hyaluronan, the naturally occurring anionic form of hyaluronic acid, any member of a group of glycosaminoglycans, the repeat units of which consist of beta-1,4 linked D-glucuronyl-beta-(1,3)-N-acetyl-D-glucosamine. (Gene Ontology, GO_0030212)

Link: http://amigo.geneontology.org/amigo/term/GO:0030212
Set type: biological process

Genes (30):
- LYVE1 (lymphatic vessel endothelial hyaluronan receptor 1)
- HYAL2 (hyaluronidase 2)
- TGFB1 (transforming growth factor beta 1)
- IL1B (interleukin 1 beta)
- HYAL3 (hyaluronidase 3)
- HEXB (hexosaminidase subunit beta)
- ITIH1 (inter-alpha-trypsin inhibitor heavy chain 1)
- HYAL1 (hyaluronidase 1)
- HEXA (hexosaminidase subunit alpha)
- ITIH5 (inter-alpha-trypsin inhibitor heavy chain 5)
- FGF2 (fibroblast growth factor 2)
- CD44 (CD44 molecule (IN blood group))
- AKT1 (AKT serine/threonine kinase 1)
- HMMR (hyaluronan mediated motility receptor)
- IL15 (interleukin 15)
- CEMIP (cell migration inducing hyaluronidase 1)
- GUSB (glucuronidase beta)
- HAS2 (hyaluronan synthase 2)
- ITIH4 (inter-alpha-trypsin inhibitor heavy chain 4)
- SLC9A1 (solute carrier family 9 member A1)
- ITIH6 (inter-alpha-trypsin inhibitor heavy chain family member 6)
- CHP1 (calcineurin like EF-hand protein 1)
- HAS1 (hyaluronan synthase 1)
- PIM1 (Pim-1 proto-oncogene, serine/threonine kinase)
- HAS3 (hyaluronan synthase 3)
- HGF (hepatocyte growth factor)
- STAB2 (stabilin 2)
- ITIH3 (inter-alpha-trypsin inhibitor heavy chain 3)
- ABCC5 (ATP binding cassette subfamily C member 5)
- ITIH2 (inter-alpha-trypsin inhibitor heavy chain 2)
